genomic imprinting (GO:0071514)
Mus musculus, miEAA, GO Annotations indirect mature

microRNAs (8):
- mmu-miR-3473a
- mmu-miR-494-3p
- mmu-miR-34b-5p
- mmu-miR-26a-5p
- mmu-miR-706
- mmu-miR-15a-5p
- mmu-miR-185-5p
- mmu-miR-882
